ZNF490 (zinc finger protein 490)
Homo sapiens, ChEA3 tissue library, cervix

Content: genes co-expressed with the factor in samples of this tissue

Co-expressed genes (300):
DISP2 USHBP1 ZNF793 SPN LAIR1 SAG USP8 SVOP CYP1A2 SLC7A7 SLC11A1 ANKRD44 RASGRP3 ZNF382 SNX22 ITIH5 SLC24A4 SIGLEC10 ZNF713 C2orf81 ALDH2 ZNF430 ZNF506 ZNF665 BCL2L14
TMEM266 SPIB WDR31 GLB1L3 NMNAT1 CDKAL1 REXO1L1P ENTPD1 HCK TTC7B SPINK9 RP11-691N7.6 CALCRL GEMIN6 FCN1 GPR65 TMEM106A ZNF843 TMBIM4 SLC16A10 TSPAN10 DOCK8 RCSD1 TMEM130 LCP1
MRPL57 ATG10 AC090602.2 CPPED1 CTD-2521M24.4 IGHVII-30-43 DAPK2 LCMT2 ZNF850 ZNF90 TCF23 TBXAS1 SOX11 TNFRSF9 PTPRC LILRA6 LAMTOR5 PABIR3 EVI2A FERMT3 GPRIN3 RPL3P4 SYNE4 TMSB4XP4 TSLIG1
HAMP ITK GTF2IRD2 ATAD3C RP11-113I24.1 EFCAB11 C3orf62 AIF1 MRPS17P1 ZNF747 NSRP1 DDX25 CD36 PTPRE MYO1F LILRB2 CTSS RPS6P20 ST8SIA4 PGM5P2 ZNF556 RPLP0P2 ZBTB8B RUNX3 LYZ
PDGFA C1orf162 LILRA5 VAV1 KCNJ3 PEAK3 ZNF567 AC016712.1 CKLF-CMTM1 FCGR2B ACSL6 FCGR3A CALCOCO2 CATSPERG SLC60A1 ARHGDIB CYB5A SCAPER CFP TMEM35B TSSC2 TSLIG3C ITGAX MYO9A NDUFV3
FPR1 CLEC4A CSF1R NPFFR1 MYO15A LIMS1 PKD1L2 JAML GPR85 ZNHIT1 ZPR1 CD14 INGX ZNF788P CFAP97D1 HLA-DQA1 SPATA17 TYROBP LRRC69 MCF2L2 CYP20A1 ZNF383 LIN28A ZNF347 IGSF6
CD28 BTBD19 RASGRP4 RP11-586D19.1 ELMO1 PSTPIP1 XPNPEP3 ZNF283 HCLS1 ZNF273 GMFG SCIMP KCNJ2 CD209 HLA-DRB1 SLC30A4 EVI2B PECAM1 FGL2 SERPINB9 CAPS DNMT3A ADAM28 BIN2 TRIM13
EFCAB12 BAZ2B FCAR CHST5 FBXO27 GRM3 LST1 FYB1 MTND4P30 HLA-DPB1 NEUROD2 ZNF774 FAM221A TET2 ZNF835 CXCL5 CD84 CMB9-22P13.1 MR1 SLC9A4 RAB21 ZC3H12D CCDC30 PRAM1 CD53
MAFF EYA1 SCARF1 C3AR1 DRAXIN RRN3P1 CHN2 RP11-1348G14.1 OPRD1 ARHGAP25 GIMAP1 PILRA CD226 CTB-63M22.1 COMMD6 CD48 TMEM213 TNFSF13B IGFLR1 SLC4A8 ZNF568 LYPD5 RNASE6 Z97634.3 ZNF554
RP11-771F20.1 CYTIP RPL21P107 LRRC57 AOAH FGD4 NTRK3 BMPR1B KIF6 SCYL3 CD52 KCNJ6 B2M SH2D3A RPS6KA6 CD47 C8orf34 TLR2 PCBD2 LYN AC017079.4 ZEB2 TRIM73 CCDC141 IL7R
GK PRSS27 RPS27L CD58 MS4A2 SLIRP HLA-DRB3 CLEC7A IDO2 PIK3AP1 CYBB ZKSCAN3 RGS1 ALOX5AP CD300E IPO5P1 ARHGAP15 HSD17B11 S100B CD163 MMP12 LY86 RGS18 SELENOK AMZ2P1
RNF157 BCL2L15 S100A12 NICN1 ZNF429 AP4S1 HYPK SDC3 IRAG2 TLR10 ZNF766 SENP7 SLC13A5 RRN3P3 CLEC4E TNFRSF1B MS4A7 WDR17 CXCL14 CLEC5A RHOH MS4A6A ANKRD12 CA5B PLEKHA3
